pericentriolar material
Xenopus tropicalis, Gene Ontology annotations

A network of small fibers that surrounds the centrioles in cells; contains the microtubule nucleating activity of the centrosome.

Identifier: GO:0000242
Parent terms: is a cellular anatomical structure; part of centrosome
Aspect: cellular component
Evidence codes: IBA biological aspect of ancestor; ISS sequence or structural similarity

Genes annotated directly (4):
- bbs4 (Bardet-Biedl syndrome 4): located in, ISS
- nin (ninein): is active in, IBA
- cdk5rap2 (CDK5 regulatory subunit associated protein 2): is active in, IBA
- dync2i1 (dynein 2 intermediate chain 1): is active in, IBA
